Organism: Rattus norvegicus
Source: Alliance of Genome Resources disease annotations
Evidence codes: IEA electronic annotation

Associated genes (1):
- Slc7a5 (solute carrier family 7 member 5): marker via orthology, IEA based on SLC7A5 (Hsa)

Disease: large cell neuroendocrine carcinoma
A lung large cell carcinoma that derives from neuroendocrine cells.
Identifier: DOID:0050872
Parent terms: is a large cell carcinoma; is a lung large cell carcinoma
